Organism: Rattus norvegicus
Source: Gene Ontology annotations
Aspect: biological process
Further genes annotated only to more specific terms: 483
Evidence codes: IEA electronic annotation; ISO sequence orthology

Genes annotated directly (2):
- Pou4f1 (POU class 4 homeobox 1): involved in, ISO
- Isl1 (ISL LIM homeobox 1): involved in, IEA; ISO

GO term: sensory system development
The process whose specific outcome is the progression of a sensory system over time from its formation to the mature structure.
Identifier: GO:0048880
Parent terms: is a system development; is a animal gross anatomical part developmental process
Child terms with annotated genes: lateral line system development (3); visual system development (478); somatic sensory system development (2)
